Organism: Homo sapiens
Source: DSigDB
Evidence: PubChem bioassay activity

Targets (1):
- NLRP3 (NLR family pyrin domain containing 3)

Compound: Carcinine
